PMC8005619 F1
Homo sapiens, Enrichr library PFOCR Pathways 2023

Study: PMC8005619
Set type: genes read from a pathway figure of a published paper
Resource: https://pfocr.wikipathways.org/

Genes (22):
AIM2, CGAS, IFI16, IFI203, IFI203-PS, IFI204, IFI205, IFI206, IFI207, IFI208, IFI209, IFI211, IFI213, IFI214, IL18, IL1B, IRF3, IRF7, MNDAL, MYD88, TBK1, TLR9
